Organism: Homo sapiens
Source: Enrichr library Achilles fitness
Set type: genes whose shRNA knockdown changes the fitness of a cancer cell line more than in other lines
Resource: http://www.broadinstitute.org/achilles

Fitness increased (324):
DCLRE1C EGFL6 IPO9 G2E3 ARPIN-AP3S2 IRX3 PPP1R1A BEND2 ZFP90 UBE2I ACAT2 SOX14 FOXO3B SRRM1 DCTN1 NDUFV2 COQ10B PPP1CB RHD RNF34 EIF2B5 CD96 RPS6KC1 IQCC ELAVL1
TSIX DHX33 RUNDC1 KHDRBS1 ALDH1A3 MFRP GATA6 TBX3 LYVE1 RHCE TRIM58 COX6A1 TUBGCP4 LLPH PRXL2A EGR2 EIF2B1 CAPZB MDM4 PPM1B EPCIP RBM5 TIPE2 SULT4A1 GNB4
RRAGC ZNF146 EIF4E PPP1R16B BMAL1 MRPL37 MCOLN2 ARFGAP3 BTN2A3P FBXW11 WWOX RAC3 ZNF136 LOC283299 UMODL1 SOS2 ME2 LOC100129518 GZMH AP3D1 LOC729732 RNF7 POFUT4 TEAD2 BCL2L1
AP3M1 SCUBE3 CYP2B6 MARCO NAT8 TTPA PAK2 ARHGEF25 LOC100294362 DHX15 ZNF230 ZFP36L2 UGP2 TUBA3D AKR1B1 SCIN CCDC198 EGFEM1P ACYP1 CA5B TAP2 IFT27 GTSE1 DNAJB13 RBM26-AS1
GTPBP4 PI4KA PARVA RUBCN PIR-FIGF SNRNP27 PDE6D MRI1 USP1 NINJ2 TXNDC17 LOC389834 PTCD1 ATP5MF-PTCD1 ZNF41 SLC25A18 WARS1 OXSM EVPL DDX18 FCGR2C ARSD PPP6C HIF1A ALDH3B1
SRSF10 RPA2 ARHGAP39 POLR3G CHFR NAA16 IFT54 ZNF829 EFCAB11 SMPD1 RNF17 NONO SECISBP2L ERLIN2 PDE6A TUBA3E ZNF137P SLC39A7 SGCE PRG3 SPTAN1 RAB40B NDUFA8 ZSCAN26 SGSM1
SLC12A5 QARS GRIA4 CDH5 PRKAR2A RBBP7 RPS10-NUDT3 LOC440704 LRRFIP1 ZG16 RPS10 ARL16 DNAJA3 THRAP3 NAIP ATAD3C ABL2 PPM1D SOHLH2 KRTAP10-5 DARS1 UTP4 L1TD1 HSCB HSPA1B
DLK2 DUS1L PPP2R2A LOC100131257 PRKDC SLC35E1 NECTIN4 CKM PGF CXCL1 COA8 CAMKK2 CYP21A2 CBX7 LIN28A CHRNA5 ANAPC5 INE2 ARHGAP29 TOMM40 QPRT SLC10A1 LOC100507079 FUBP1 CALM2
CD58 MECR RAB27A UTP23 ALS2CL KRR1 PPP2CA STON2 APLP1 PPIE RAC1 TRIM17 GRK5 PDE9A C2orf15 DCAF16 FOXO3 KLHL27 FAM177A1 BCAS2 RFC1 ZHX3 CHEK2P2 ADORA2A-AS1 COG3
ZNF561 WNT4 EZR KCTD3 CYP2R1 C1orf167 ARL3 USP2 RGL4 TESMIN RFPL1S LBR ABRAXAS1 VPS29 DICER1 MCMDC2 MED28 JMJD6 SRSF7 COX8A LOC256880 AKAP3 XIST LARS1 ZNF44
RTL10 CHDH LINC00102 WDR82 BOK TRIM51 PREPL MAP3K7CL DTWD2 COPS2 PTPN14 HPD GAREM2 NDUFS1 C6orf132 UBE2D3 DHX9 NXF1 TSHZ2 ERCC1 PDP2 YES1 MICOS10 SPOCK3 IFNA13
TCTN1 EPHA4 RING1 FIP1L1 PTBP3 NAT8B HSDL2 POLR1B FBXO3 NODAL TMX3 ALG1L1P HACD3 KCNK4 DNM1L DMC1 TBL3 B3GNT5 MAN1A1 FGF21 ZNF204P PABIR3 LOC440700 AGO4 ADGRL2
CCDC169-SOHLH2 ELMOD1 DAG1 PAFAH1B1 SLC35F2 C1QTNF5 YARS2 TIPE3 GALNTL5 FAM20A UTP14C HMSD RBM10 HSPA1A DPM2 AKR1B10 OR52L1 PTGR2 APBB1 FZD8 PHC3 LOC285819 SRPRA LOC100506499

Fitness decreased (182):
PSAP, MAP7D1, OR2G3, TDRD9, HOXA9, BCR, TCEA3, ARF4, PSAT1, MGAT2, FLT3, GPM6B, PARP8, PHLPP1, IFNA8, AADAC, AGAP2, GLT8D1, IGF1R, DCT, RANBP1, ARG2, ACADL, STX1B, ADAM9,
PGM5, P3H1, NFATC2, PPTC7, MEX3C, HCN3, GFOD1, ACOT2, TP53RK, SENP3, CEBPD, ATP11A, CHRFAM7A, OR1S1, SLC39A1, STK17B, ZNF610, REEP6, CASP14, PPP4R1, NAAA, NUP205, PRPF38B, OR1S2, BCOR,
MYO18A, CTR9, ARNT, GPR143, ENSA, MED19, ZNF347, ANXA7, CDK13, SPI1, GNG7, CD200R1, NINJ1, OR6B3, CLCA4, FGF22, TMEM33, MPG, BCL7A, UBL4B, IGFBP5, MTNR1B, TAF3, ADK, SERPINA6,
MAB21L2, PSME1, TAL1, PPP1R3F, UCK1, MGAT4C, CRLF3, EFEMP1, ACTR6, HSD17B2, DDX52, JUNB, OR8G5, RYR2, MYB, HMGN1, PSIP1, SLC10A4, DPF2, SLC23A1, DHX16, DNM1P46, LTB4R, ADCY2, DIAPH2,
ACTC1, PDCD6IP, TNFSF11, ZCCHC13, LAD1, GPA33, MXI1, CCR8, FOXR1, INSM2, OR10S1, G3BP2, OR2L13, DPM1, SEC22C, BAZ2B, CPA6, GVINP1, FURIN, MFNG, OR51V1, DDAH1, ACKR3, SPR, ZNF619,
PSMC2, GJA4, FBXL5, PMPCB, SMARCA4, MTHFD1, ACR, HECW2, SLC37A1, PPT1, PC, CCND3, MAPK14, RYK, CEBPA, ULBP1, RABEP1, MED1, VEZF1, ZNF43, NRTN, PLPP4, HNF4G, IRF2BP2, ZNF497,
GADD45G, NRIP3, SYT10, MAP2K6, RNMT, ISL1, LILRA3, CYP51A1, ETV7, GRK4, OR1G1, URI1, IRAG2, CBLL2, AIRE, D2HGDH, PGLS, CTU1, RASL10B, ZBTB18, MUL1, SFXN1, ANXA4, MCM2, OR1N2,
PLPP1, KRT17, EBF1, BIRC8, KAT2B, RNF19B, TRIM27

Gene list: NOMO1-haematopoietic and lymphoid tissue
